# PD230041

Organism: Homo sapiens
Source: Probes & Drugs

Targets (8):
- GLA (galactosidase alpha): biochemical pActivity 4.3
- KDM4E (lysine demethylase 4E): biochemical pActivity 4.4
- LMNA (lamin A/C): biochemical pActivity 4.9
- MAPK1 (mitogen-activated protein kinase 1): biochemical pActivity 4.65
- NPSR1 (neuropeptide S receptor 1): biochemical pActivity 5.0
- RECQL (RecQ like helicase): biochemical pActivity 5.35
- RORC (RAR related orphan receptor C): biochemical pActivity 4.85
- TAAR1 (trace amine associated receptor 1): cellular pActivity 5.43
